Organism: Homo sapiens
Source: miEAA, GO Annotations indirect mature

microRNAs (172):
hsa-miR-150-5p, hsa-miR-5582-5p, hsa-miR-363-3p, hsa-miR-6727-3p, hsa-miR-6895-3p, hsa-miR-4433a-3p, hsa-miR-4722-3p, hsa-miR-6794-3p, hsa-miR-548an, hsa-miR-3192-5p, hsa-miR-1915-3p, hsa-miR-4719, hsa-miR-6823-5p, hsa-miR-6830-3p, hsa-miR-7162-3p, hsa-miR-4788, hsa-miR-1255b-5p, hsa-miR-4770, hsa-miR-10a-5p, hsa-miR-4465, hsa-miR-4684-5p, hsa-miR-504-3p, hsa-miR-511-5p, hsa-miR-101-3p, hsa-miR-122-5p,
hsa-miR-198, hsa-miR-6499-3p, hsa-miR-339-5p, hsa-miR-658, hsa-miR-6732-3p, hsa-miR-4306, hsa-miR-223-3p, hsa-miR-143-5p, hsa-miR-6773-3p, hsa-miR-6729-3p, hsa-miR-4430, hsa-miR-3177-5p, hsa-miR-6511a-5p, hsa-miR-4781-3p, hsa-miR-3664-5p, hsa-miR-1255a, hsa-miR-8062, hsa-miR-3163, hsa-miR-30a-5p, hsa-miR-92b-3p, hsa-miR-4653-3p, hsa-miR-4690-3p, hsa-miR-6807-5p, hsa-miR-367-3p, hsa-miR-4684-3p,
hsa-miR-6883-3p, hsa-miR-1247-3p, hsa-miR-199a-5p, hsa-miR-30b-3p, hsa-miR-215-3p, hsa-miR-128-3p, hsa-miR-6832-5p, hsa-miR-6818-3p, hsa-miR-544b, hsa-miR-7851-3p, hsa-miR-3614-5p, hsa-miR-6882-3p, hsa-miR-196b-5p, hsa-miR-4797-5p, hsa-miR-500a-3p, hsa-let-7g-3p, hsa-miR-4524a-3p, hsa-miR-4446-5p, hsa-miR-655-5p, hsa-miR-454-5p, hsa-miR-216a-3p, hsa-miR-34c-5p, hsa-miR-4275, hsa-miR-6823-3p, hsa-miR-6793-3p,
hsa-miR-582-5p, hsa-miR-25-5p, hsa-miR-4257, hsa-miR-125b-5p, hsa-miR-4756-3p, hsa-miR-593-3p, hsa-miR-149-5p, hsa-miR-6747-3p, hsa-miR-617, hsa-miR-362-3p, hsa-miR-4768-3p, hsa-miR-3689c, hsa-miR-6086, hsa-miR-26a-5p, hsa-miR-3135b, hsa-miR-5698, hsa-miR-3149, hsa-miR-5685, hsa-miR-3198, hsa-miR-670-3p, hsa-miR-3652, hsa-miR-26b-5p, hsa-miR-6787-3p, hsa-miR-6780a-5p, hsa-miR-5006-3p,
hsa-miR-1976, hsa-miR-1306-5p, hsa-miR-6764-5p, hsa-miR-411-5p, hsa-miR-106a-3p, hsa-miR-32-5p, hsa-miR-3622b-3p, hsa-miR-6765-3p, hsa-miR-335-5p, hsa-miR-155-5p, hsa-miR-2467-3p, hsa-miR-4755-5p, hsa-miR-6513-3p, hsa-miR-142-3p, hsa-miR-4786-5p, hsa-miR-4524b-3p, hsa-miR-4280, hsa-miR-1-3p, hsa-miR-6879-3p, hsa-miR-34a-5p, hsa-miR-3689b-3p, hsa-let-7a-2-3p, hsa-miR-8485, hsa-miR-183-5p, hsa-miR-4421,
hsa-miR-4464, hsa-miR-6765-5p, hsa-miR-4279, hsa-miR-562, hsa-miR-124-3p, hsa-miR-21-5p, hsa-miR-375-3p, hsa-miR-1297, hsa-miR-10b-5p, hsa-miR-3622a-3p, hsa-miR-6778-3p, hsa-miR-106b-5p, hsa-miR-6840-3p, hsa-miR-877-3p, hsa-miR-6779-5p, hsa-miR-4639-3p, hsa-miR-25-3p, hsa-miR-185-5p, hsa-miR-5697, hsa-miR-98-5p, hsa-miR-548c-3p, hsa-miR-2114-3p, hsa-miR-663a, hsa-miR-3074-5p, hsa-miR-4748,
hsa-miR-4726-3p, hsa-miR-1273h-5p, hsa-miR-6088, hsa-miR-3689a-3p, hsa-miR-6814-5p, hsa-miR-92a-3p, hsa-miR-1910-3p, hsa-miR-1238-3p, hsa-miR-4309, hsa-miR-5693, hsa-miR-4642, hsa-miR-143-3p, hsa-miR-3197, hsa-miR-6505-3p, hsa-miR-7-5p, hsa-miR-3681-3p, hsa-miR-377-5p, hsa-miR-5699-3p, hsa-miR-329-3p, hsa-miR-500b-3p, hsa-miR-6500-3p, hsa-miR-6736-3p

microRNA set: natural killer cell differentiation (GO:0001779)
